Organism: Rattus norvegicus
Source: Rat Genome Database disease ontology annotations
Evidence codes: ISO sequence orthology; ISS sequence or structural similarity

Genes annotated directly (1):
- Atp1a2 (ATPase Na+/K+ transporting subunit alpha 2): ISO from OMIM; ISO from ClinVar PMID:11439943; ISO from CTD PMID:23954377; 1 more

Disease: familial hemiplegic migraine 2
A familial hemiplegic migraine that has material basis in heterozygous mutation in ATP1A2 on 1q23.2.
Identifier: DOID:0111182
Synonyms: Familial Hemiplegic Migraine, Type 2; FHM2; MHP2
Parent terms: is a familial hemiplegic migraine
